SCRT1 (scratch family transcriptional repressor 1) (part 4 of 4)
Homo sapiens, UniBind robust binding sites

Method: ChIP-seq peaks with a well-placed motif match, within 1000 bases of a transcription start site; from most of the collection's experiments

Genes with a site, most supported first, continued:
NPNT, DKK2, CYP2U1, CYP2U1-AS1, HADH, COL25A1, COL25A1-DT, MCUB, CASP6, KRT19P3, EGF, ELOVL6, ENSG00000288913, ENPEP, PITX2, ENSG00000251312, LOC105377366, ZGRF1, LARP7, AC106864.1, ANK2, METTL14, METTL14-DT, SEC24D, AC097173.2,
FGF2, SPRY1, TUBAP10, AC097462.3, HSPA4L, PLK4, MFSD8, ABHD18, LOC101927259, ENSG00000287924, AARS1P1, AC096763.1, ENSG00000279749, LINC02172, SLC7A11, ENSG00000145391, AC112236.2, ENSG00000290022, SCOC, CLGN, ELMOD2, ENSG00000248621, RNF150, INPP4B, MIR3139,
RNU1-44P, ENSG00000251254, TMEM184C, RN7SL254P, NR3C2, RPS3A, SH3D19, AC097375.5, LINC02273, LOC105377489, RPS14P6, RNU6-1196P, ENSG00000250771, PLRG1, ENSG00000250398, CTSO, PDGFC, ENSG00000250622, RPL6P11, ETFDH, C4orf46, PPID, RAPGEF2, AC104793.1, NAF1,
SMIM31, RNU6-668P, LOC391713, CBR4, ENSG00000251445, ENSG00000289249, HPF1, LINC02275, ENSG00000290017, LINC02268, ENSG00000289210, CEP44, HPGD, ENSG00000251584, ENSG00000249284, SPATA4, LINC01098, AC108169.1, LOC112268472, ENSG00000287349, AC074194.1, AC107222.2, ENPP6, ENSG00000227765, LINC02363,
CASP3, ACSL1, LINC01093, MIR4455, SLC25A4, SNX25, CFAP97, SORBS2, ENSG00000272297, FAT1, ENSG00000249539, RNU6-173P, TRIML1, ENSG00000225138, ZDHHC11, NKD2, CLPTM1L, LINC01511, ENSG00000279908, AC106799.1, RN7SKP73, MED10, ENSG00000287031, TENT4A, LINC02236,
LOC105374642, AC027343.3, LINC02226, MIR4458HG, AC091965.1, ENSG00000279075, ENSG00000239112, CMBL, ENSG00000250576, CTNND2, RPS23P5, DNAH5, TRIO, FBXL7, BASP1, BASP1-AS1, H3P19, TAF11L14, LOC391768, ENSG00000274832, ENSG00000248693, UBE2V1P12, ENSG00000214132, AC140168.1, ENSG00000249359,
GUSBP1, ENSG00000250319, CDH9, DPPA3P12, AC112172.2, LOC100420990, PGBD3P2, RNU6-363P, RNU6-358P, RNU6-760P, NPR3, ENSG00000290548, AC025754.1, RAD1, SPEF2, CAPSL, CAPSL-DT, SKP2, LMBRD2, NADK2, ENSG00000242292, AC008957.2, RN7SL37P, CPLANE1, GDNF,
ENSG00000249071, EGFLAM-AS1, AC008964.1, FYB1, DAB2, OXCT1, ENSG00000248668, RIMOC1, GHR, SELENOP, ENSG00000250711, ENSG00000177738, HMGCS1, ENSG00000249286, AC093297.2, PARP8, ENSG00000289056, ISL1, ISL1-DT, PELO-AS1, NDUFS4, ENSG00000280159, ESM1, GPX8, MIR5687,
ENSG00000251368, AC022431.1, ACTBL2, PGAM1P1, DEPDC1B, ENSG00000287434, ELOVL7, ENSG00000279985, RPL3P6, SHISAL2B, SREK1, ENSG00000248846, MAST4, LINC02219, PIK3R1, ENSG00000276309, AC093523.1, SLC30A5, CENPH, ENSG00000280187, ENSG00000213830, MARVELD2, LOC101928924, OCLN, CARTPT,
RN7SL153P, AC063979.2, ENSG00000249085, TMEM174, ENSG00000249743, ANKRA2, UTP15, HEXB, ENC1, ENSG00000271714, FAM169A, ENSG00000289639, GCNT4, ANKDD1B, POC5, IQGAP2, AGGF1, AC008581.1, ZBED3, ZBED3-AS1, PDE8B, ALDH7A1P1, AC108482.1, AC108482.2, JMY,
TENT2, RPL7P24, MSH3, DHFR, RASGRF2, ENSG00000251450, ENSG00000205464, AC026782.1, LOC124901020, AC104118.1, XRCC4, TMEM167A, RNU6-448P, ENSG00000250359, TMEM161B, TMEM161B-DT, ENSG00000245526, MEF2C, ADGRV1, ENSG00000249514, AC074132.1, LUCAT1, ARRDC3-AS1, ENSG00000276426, PCBP2P3,
MCTP1, ENSG00000225165, GLRX, GGCTP1, AC099509.2, CAST, LNPEP, ENSG00000249515, ENSG00000248236, ENSG00000248928, SLCO4C1, LINC00492, MACIR, NUDT12, LINC01950, FER, LOC285638, PJA2, ENSG00000288965, STARD4, STARD4-AS1, ENSG00000224032, SNORA13, AC010261.1, ENSG00000251187,
HMGB3P16, ENSG00000258864, SRP19, REEP5, ENSG00000232633, LOC105379130, ARL14EPL, SEMA6A-AS1, LOC124900192, TNFAIP8, ENSG00000240058, SNX24, PPIC, ENSG00000249996, ENSG00000242814, LINC02240, RN7SKP117, GRAMD2B, MARCHF3, MINAR2, CHSY3, RPL11P2, LOC402229, CDC42SE2, FNIP1,
ENSG00000273217, MEIKIN, ACSL6-AS1, ACSL6, ENSG00000281938, PDLIM4, LINC02863, IRF1, RAD50, IL4, SEPTIN8, GDF9, UQCRQ, LEAP2, ENSG00000250244, CDKL3, UBE2B, ENSG00000273345, ENSG00000279469, LINC01843, C5orf24, CATSPER3, PITX1-AS1, MACROH2A1, SMAD5-AS1,
ENSG00000274934, ENSG00000275646, ENSG00000277524, TRPC7, KLHL3, ENSG00000287067, FAM13B, ENSG00000246323, AC104116.1, RPL7P19, SNORD63, HSPA9, ENSG00000232174, LRRTM2, SIL1, SNORA74D, STING1, UBE2D2, AC113361.1, CYSTM1, ANKHD1, ANKHD1-DT, ANKHD1-EIF4EBP3, APBB3, SLC35A4,
PCDHB1, AC244517.4, DIAPH1, AC005753.1, PCDH1, LINC01844, FGF1, ARHGAP26, ARHGAP26-AS1, ENSG00000249881, RPL35AP17, ENSG00000239602, LARS1, RNA5SP196, STK32A, ENSG00000250343, SPINK1, ABLIM3, AFAP1L1, ENSG00000230551, CSNK1A1, PPARGC1B, SYNPO, TNIP1, CCDC69,
SPARC, ATOX1, G3BP1, LOC100652758, LINC01470, GRIA1, MFAP3, FAM114A2, HAND1, LARP1, CYFIP2, ENSG00000253653, SOX30, THG1L, LINC01932, IL12B, ENSG00000249738, FABP6, ENSG00000270612, ATP10B, AC011363.1, ENSG00000201474, LSM1P2, ENSG00000254066, AC008415.1,
ENSG00000229119, ENSG00000254042, INSYN2B, FOXI1, ENSG00000288615, TLX3, ENSG00000275038, LOC105377724, FBXW11, ENSG00000288799, SH3PXD2B, ENSG00000213386, ENSG00000270243, RPL26L1, RPL26L1-AS1, ENSG00000253439, STC2, AC008663.1, BOD1, CPEB4, ARL2BPP6, CPLX2, SIMC1, ENSG00000250909, RNF44,
RN7SL684P, FGFR4, ENSG00000270706, RPS20P17, ENSG00000279821, FAM193B, ENSG00000272459, AC139795.2, ENSG00000253520, RUFY1, HNRNPH1, TBC1D9B, ENSG00000253480, CNOT6, SCGB3A1, LOC100420514, MGAT1, BTNL8, MIR8089, FOXO1B, ENSG00000250900, TRIM7, AC008443.4, MIR4638, AL035696.1,
LINC03066, ENSG00000287265, AL356130.1, LOC102723944, ENSG00000285603, SERPINB1, SERPINB6, LINC01011, ENSG00000232654, AL031963.1, TUBB2B, ENSG00000288840, SLC22A23, ENSG00000217566, ECI2-DT, ENSG00000216307, ENSG00000237716, DDERMMAL, ENSG00000260239, RPP40, LYRM4-AS1, PPP1R3G, FARS2, LYRM4, MIR7853,
MIR5683, LY86, AL136361.1, ENSG00000219986, RREB1, AL139095.5, ENSG00000238221, SNRNP48, ENSG00000276019, TFAP2A, GCNT2, ENSG00000274541, SMIM13, PAGE4P1, RN7SKP293, ENSG00000206702, LOC100130357, GFOD1, MCUR1, CD83, ENSG00000285639, AL353152.2, ENSG00000286277, ENSG00000234261, DTNBP1,
MYLIP, ENSG00000216364, ENSG00000229931, ENSG00000289863, ENSG00000272269, KIF13A, RNF144B, ENSG00000283408, LNC-LBCS, LOC105374971, DCDC2, KAAG1, MRS2, GPLD1, KIAA0319, KRT8P43, RIPOR2, CMAHP, RPL21P68, CARMIL1, SLC17A2, HFE, H2BC5, H1-4, ENSG00000289117,
ENSG00000291338, ENSG00000216331, H3C7, H3C9P, BTN3A2, BTN2A2, LOC105374988, LINC00240, ENSG00000287966, MIR3143, H2AC12, ZNF391, ZNF184, AL021918.5, ENSG00000278332, RNU6-471P, ENSG00000217539, OR2B8, ENSG00000226314, ENSG00000176933, ZSCAN12, ENSG00000286819, Z98745.2, ENSG00000287279, LINC00533,
ENSG00000224157, TRIM27, HCG15, AL662791.1, OR14J1, OR2H1, OR11A1, ENSG00000229281, OR2I1, ZDHHC20P1, ENSG00000270896, ENSG00000224312, POLR1H, POLR1HASP, ENSG00000278773, TRIM39, HCG18, ENSG00000270604, ENSG00000236405, PRR3, GNL1, C6orf136, MDC1-AS1, MDC1, TUBB,
MUCL3, HCG22, C6orf15, ENSG00000204528, WASF5P, MIR6891, NFKBIL1, ATP6V1G2, ATP6V1G2-DDX39B, ENSG00000227198, CSNK2B, GPANK1, ENSG00000263020, ABHD16A, DDAH2, MSH5, CLIC1, MSH5-SAPCD1, VWA7, TNXB, ENSG00000286974, ATF6B, PPT2, PPT2-EGFL8, LOC100507547,
ENSG00000285085, HLA-DQB1, PSMB8-AS1, PSMB8, PSMB9, HLA-DMB, TAPBP, ENSG00000229596, SYNGAP1, ENSG00000204188, RN7SL26P, MIR7159, GRM4, ENSG00000196114, SNRPC, BLTP3A, RNY3P15, MIR5690, FKBP5, ARMC12, ENSG00000232909, BNIP5, STK38, CDKN1A, DINOL,
ENSG00000285888, ENSG00000286672, RN7SL273P, CMTR1, BTBD9, GLO1, KCNK17, KIF6, ENSG00000231276, TUBBP9, C6orf132, TRERF1, CUL7, DNPH1, POLR1C, AL355802.3, RSPH9, VEGFA, AL157371.1, LINC02537, SLC29A1, ENPP4, AL035701.1, RCAN2, ENSG00000225730,
TNFRSF21, ADGRF4, ENSG00000278736, CENPQ, MMUT, GLYATL3, ENSG00000279127, PGK2, LOC101927020, LOC124900230, EFHC1, GSTA6P, LRRC1-DT, ENSG00000146147, ENSG00000216347, ENSG00000276576, KIAA1586, RAB23, KHDRBS2-OT1, ENSG00000262566, PHF3, ENSG00000220483, AL606923.2, ADGRB3, ENSG00000219881,
LMBRD1, COL9A1, FAM135A, FAM135A-AS1, ENSG00000218350, RNU6-411P, OGFRL1, MIR30A, AL035467.2, EEF1A1, ENSG00000237174, ENSG00000217488, ENSG00000200091, ENSG00000276064, HTR1B, HMGN3, HMGN3-AS1, ENSG00000231533, ENSG00000279659, LOC124900219, ENSG00000219702, UBE3D, PGM3, RWDD2A, ME1,
CYB5R4, TBX18, ENSG00000287294, ENSG00000280232, SNHG5, SNORD50B, LOC100133102, AKIRIN2, ENSG00000234426, RNGTT, ENSG00000289931, UBE2J1, ANKRD6, CASP8AP2, ENSG00000287789, ENSG00000218730, ENSG00000289988, EPHA7, ENSG00000287683, MTCYBP36, MANEA, MANEA-DT, MIR2113HG, COQ3, USP45,
ENSG00000216378, QRSL1, OSTM1, NR2E1, FOXO3, SESN1, CCDC162P, RNY3P11, SMPD2, PPIL6, FIG4, AK9, GPR6, ENSG00000213150, ENSG00000219150, RPF2, ENSG00000218803, RNU6-960P, SLC60A2, SLC60A2-DT, ENSG00000229276, Z97989.1, TUBE1, FAM229B, LINC02541,
LNCPOIR, DSE, TSPYL4, ENSG00000244158, RSPH4A, RFX6, DCBLD1, GJA1, ENSG00000220326, SMPDL3A, TRDN, NKAIN2, AL354936.1, TPD52L1, LOC102723341, NCOA7, HINT3, TRMT11, AL034349.1, SAMD3, AL583803.1, AKAP7, ENSG00000289262, EEF1A1P36, STX7,
TAAR8, CCNG1P1, RPS12, SLC18B1, SNORA33, SNORD100, HMGB1P13, SLC2A12, ENSG00000287413, ENSG00000216753, ENSG00000220378, MIR3662, AL049552.1, PDE7B-AS1, ENSG00000216519, MAP7, MAP7-AS1, MAP3K5, SLC35D3, ENSG00000218499, NHSL1, LOC124900217, REPS1, TXLNB, CITED2,
LOC102723690, ENSG00000234147, RPS18P10, AIG1, PARLP2, PHACTR2, ENSG00000270890, SF3B5, STX11, AL024474.2, EPM2A, AL023806.1, ADGB, ENSG00000228283, STXBP5-AS1, ENSG00000289851, SASH1, ENSG00000227660, TAB2, ENSG00000219553, PPIL4, GINM1, KATNA1, NUP43, ENSG00000285889,
RAET1E-AS1, RAET1K, PLEKHG1, AL450344.3, MTHFD1L, ESR1, SYNE1, LINC02840, RGS17, RPL31P29, SCAF8, MIR1273C, NOX3, SNORD28B, AL355297.2, MIR4466, ARID1B, SYNJ2, SYNJ2-IT1, AL139330.1, CACYBPP3, TMEM181, MIR7161, OSTCP1, AL627422.2,
ENSG00000213076, TAGAP-AS1, ACAT2, SOD2-OT1, SNORA29, MAS1, AL035691.1, IGF2R, AL109933.5, AGPAT4, PACRG, PRKN, QKI, ENSG00000270419, AL133538.1, ENSG00000217878, ENSG00000112541, LINC00602, SFT2D1, LOC100289495, RPS6KA2, RNASET2, ENSG00000249141, LOC102724220, LINC02487,
AL138918.1, AL136099.1, BX322234.2, AL009176.1, PHF10, AL049612.1, LOC102724511, LOC105378153, ENSG00000287883, LINC03014, LINC03015, ENSG00000249852, ENSG00000224079, CHLSN, INTS1, LFNG, AC072054.1, RADIL, FBXL18, AC006483.2, FSCN1, AIMP2, PMS2, OR7E136P, C1GALT1,
LINC03016, RPA3, UMAD1, ENSG00000283549, RNU6-534P, NXPH1, TMEM106B, VWDE, SSBL5P, SCIN, ARL4A, ETV1, LOC105375168, AGR2, BRWD1P3, SNX13, ENSG00000279048, HDAC9, ABCB5, ENSG00000285592, RAPGEF5, RNU7-143P, ENSG00000228953, OSBPL3, AC005100.1,
LINC03007, NFE2L3, SNX10, SNX10-AS1, HOXA5, HOXA-AS3, HOXA10-AS, MIR196B, HOXA11, HOXA11-AS, ENSG00000273961, ENSG00000276496, ENSG00000278334, AC004080.17, CREB5, CPVL, CHN2, AC004593.2, PRR15, ENSG00000223813, TMSB4XP3, AC007285.2, MTURN, LOC105375216, AC005154.4,
ITPRID1, KBTBD2, BBS9, DPY19L2P1, HERPUD2, HERPUD2-AS1, LINC03013, ENSG00000274328, EEPD1, MATCAP2, ELMO1, EPDR1, ENSG00000225992, AMPH, ENSG00000175741, CDK13, ENSG00000259826, MPLKIP, SUGCT, GLI3, ENSG00000234983, PSMA2, ENSG00000256646, HECW1-IT1, URGCP,
URGCP-MRPS24, LINC00957, ENSG00000285596, ENSG00000290758, ENSG00000288746, AEBP1, POLD2, AC013436.1, SNORA9, C7orf57, ZPBP, ENSG00000287521, IKZF1, DDC, GRB10, RN7SL292P, AC006478.2, LANCL2, ENSG00000223475, ENSG00000234844, TUBBP6, ENSG00000227499, ZNF679, HNRNPCP7, BNIP3P11,
ENSG00000289108, RABGEF1P1, RABGEF1, AC027644.3, ENSG00000273142, TYW1, ENSG00000291153, PMS2P4, ENSG00000228019, ENSG00000237754, BCL7B, CLDN3, CLDN4, METTL27, MIR590, GTF2I, RHBDD2, POR, MIR4651, RPL7AP43, PHTF2, ENSG00000232756, RPL13AP17, RN7SL869P, CACNA2D1,
PCLO, SEMA3A, ABCB1, AC003991.1, ZNF804B, STEAP2, ENSG00000105793, ENSG00000280440, AC079760.1, CYP51A1, CYP51A1-AS1, CDK6, HEPACAM2, VPS50, GNGT1, ENSG00000225898, TFPI2, ENSG00000234695, ENSG00000278959, PPP1R9A, ENSG00000237160, HMGB3P21, ENSG00000226046, ASNS, MIR5692A1,
MIR5692C2, OR7E38P, BHLHA15, TECPR1, AC093799.1, RNF14P3, ENSG00000284840, PTCD1, CPSF4, TMEM225B, ENSG00000273407, OR2AE1, LOC100128334, LOC105375423, ZSCAN21, MCM7, AP4M1, PMS2P1, ENSG00000272752, ENSG00000290682, RN7SL416P, ENSG00000274272, LRCH4, FBXO24, MOSPD3,
TFR2, TRIP6, MIR6875, ACHE, TRIM56, CLDN15, ENSG00000278683, FBXL13, ARMC10, ENSG00000224415, EFCAB10, ATXN7L1, RNA5SP236, BCAP29, AC004839.2, SLC26A4, ENSG00000233705, DLD, DNAJB9, THAP5, LOC100419644, LOC100420226, SAMTOR, FOXP2, SNORA25B,
ENSG00000231210, ENSG00000214684, AC003084.1, KCND2, RNU6-581P, ING3, CPED1, WNT16, FEZF1-AS1, IQUB, ENSG00000289345, WASL, WASL-DT, SPAM1, LOC105375484, ENSG00000230820, GRM8, ZNF800, ENSG00000292309, MIR129-1, PRRT4, IMPDH1, ENSG00000228700, RNU7-54P, HILPDA,
HILPDA-AS1, ENSG00000273184, AC018638.7, CALU, FLNC, ATP6V1F, TSPAN33, SMO, LOC105375501, ENSG00000290319, CPA5, AC007938.2, AC016831.6, MKLN1, CHCHD3, RNU6-92P, EXOC4, LRGUK, AKR1B1, AKR1B10, CALD1, CNOT4, SLC13A4, FAM180A, MTPN,
CREB3L2-AS1, TRIM24, LOC124900246, ATP6V0A4, KIAA1549, ZC3HAV1, TBXAS1, HIPK2, PARP12, KDM7A, RAB19, NDUFB2, AC005692.1, TAS2R3, ENSG00000290605, PRSS3P3, TRBV29-1, TRBD2, AC245427.1, TAS2R39, EPHA1, OR2R1P, TCAF1, OR2A12, RNU6ATAC40P,
ENSG00000214035, DPY19L4P2, ENSG00000270200, ENSG00000286171, AC073140.2, ZNF398, ZNF212, LOC155060, AC005586.2, ZNF775-AS1, AOC1, ENSG00000289052, ABCF2, ABCF2-H2BK1, PRKAG2, ENSG00000290095, RNU6-604P, ENSG00000204894, SEPTIN7P6, ENSG00000270405, ACTR3B, ENSG00000289146, AC093726.1, INSIG1, INSIG1-DT,
CNPY1, AC009403.3, RBM33, ENSG00000229365, MIR595, LINC01022, MIR5707, NCAPG2, DYNC2I1, AC004863.1, ENSG00000229435, ENSG00000279852, DLGAP2, ENSG00000283576, CLN8, KBTBD11-OT1, KBTBD11, KBTBD11-AS1, AC019257.2, ENSG00000289036, AC026991.1, ENSG00000253262, LOC105377797, ENSG00000249898, AF233439.2,
LINC02949, RNU6-682P, LOC124900259, ENSG00000233609, ENSG00000253695, PINX1, ENSG00000280294, XKR6, MTMR9, AF131216.4, FAM167A-AS1, RN7SL293P, NEIL2, FDFT1, AC069185.1, OR7E158P, ENSG00000284610, ENSG00000290829, ENSG00000254817, LOC729732, ENSG00000284613, OR7E8P, ENSG00000254917, TRMT9B, DLC1,
ENSG00000248423, FGF20, PDGFRL, ENSG00000277466, MTUS1, MTUS1-DT, AC027117.1, AC087273.1, PCM1, NAT1, ENSG00000253937, LOC124900256, LOC100128993, CSGALNACT1, RPL30P9, RNA5SP257, LINC03023, DMTN, REEP4, ENSG00000254272, AC037459.2, EGR3, LOC105379321, TNFRSF10B, TNFRSF10B-AS1,
TNFRSF10A, TNFRSF10A-DT, CHMP7, ENSG00000289584, R3HCC1, ENSG00000253832, ENSG00000253670, AC009623.2, BNIP3L, DPYSL2, PNMA2, ADRA1A, MIR548H4, PTK2B, EPHX2, RNU6-1086P, SCARA5, ZNF395, EXTL3, EXTL3-AS1, KIF13B, AC131254.2, ENSG00000254013, DCTN6, AC026979.4,
AC090820.2, TEX15, POFUT3, UNC5D, ENSG00000254309, ENSG00000219491, AC124067.1, LINC01605, EIF4EBP1, AP006545.3, AC084024.1, AC084024.3, LETM2, AC087623.3, LINC03042, AC069120.1, TACC1, AC048387.1, SFRP1, GOLGA7, ANK1, PLAT, POLB, VDAC3, THAP1,
ENSG00000286837, POTEA, LINC00293, ENSG00000248347, ENSG00000253817, ENSG00000253654, LINC02984, ENSG00000253667, ENSG00000253840, RP1, LYN, ENSG00000253723, AC068389.3, AC022182.1, ASPH, MIR4470, RN7SL135P, AC018953.2, PDE7A, ENSG00000253623, VCPIP1, C8orf44-SGK3, SGK3, PTTG3P, LOC100288001,
ENSG00000254332, LACTB2, XKR9, ENSG00000285579, EYA1, ENSG00000253124, MSC-AS1, KCNB2, ENSG00000278193, RDH10-AS1, STAU2-AS1, STAU2, ENSG00000253273, ELOC, JPH1, GDAP1, MIR5681A, MIR5681B, ENSG00000270866, LINC01109, RPL3P9, LOC124902076, LOC101927040, ENSG00000253677, FABP12,
CHMP4C, SNX16, LINC02235, ENSG00000288897, LRRCC1, CA2, ENSG00000253549, LOC100419762, ENSG00000253553, RIPK2, PARAIL, CALB1, TMEM64, LOC124906712, AC087439.2, RUNX1T1, LOC102724710, MIR8084, RPS4XP10, INTS8, SDC2, ERICH5, NIPAL2, VPS13B, VPS13B-DT,
RN7SL350P, SPAG1, ENSG00000253217, PABPC1, AC027373.1, RRM2B, ENSG00000246263, ENSG00000253320, FZD6, LOC105369147, ENSG00000253477, PKHD1L1, SYBU, KCNV1, RPSAP48, ENSG00000255033, MED30, MTBP, MRPL13, SNTB1, ENSG00000272502, ZHX2, ENSG00000272384, DERL1, ENSG00000253410,
ZHX1-C8orf76, ATAD2, FBXO32, KLHL38, ENSG00000250727, LOC101927588, RNF139, RNF139-DT, TRIB1, LOC105375754, AC011257.1, CYRIB, ENSG00000253720, SNORA72, EFR3A, TMEM71, RPL21P78, MIR7848, NDRG1, ENSG00000289405, MIR30B, TRAPPC9, AC011676.1, ENSG00000253971, MROH6,
ENSG00000255050, PYCR3, SACK1H, IQANK1, PLEC, HGH1, TSSK5P, AC233992.1, SLC52A2, CATSPERQ, ENSG00000271698, MIR1234, ENSG00000255182, ZNF251, RPL8, MIR6850, ZNF7, ZNF16, DOCK8, DOCK8-AS1, ENSG00000232104, AL354977.2, AL359095.1, PLPP6, SPATA6L,
CDC37L1, CDC37L1-DT, RCL1, ENSG00000234534, IL33, ENSG00000233846, ENSG00000231381, LINC02851, ENSG00000288042, LURAP1L, LOC100130801, MPDZ, AL162386.2, RNU6-1260P, TTC39B, BNC2, SAXO1, RRAGA, HAUS6, DENND4C, C11orf98P1, SLC24A2, AL158077.2, SMNP, MLLT3,
FOCAD, IFNB1, IFNW1, MTAP, ENSG00000264545, CAAP1, ENSG00000280683, RIGI, RPS11P4, CHMP5, BAG1, LOC105376020, AQP3, PTENP1, PTENP1-AS, TRBV26OR9-2, TRBV29OR9-2, UBAP2, RN7SKP114, ENSG00000288949, ENSG00000279336, NUDT2, KIF24, SPMIP6, RN7SKP24,
ARID3C, SIGMAR1, SPATA31F1, ENSG00000257198, ENSG00000290768, ENSG00000279608, VCP, ENSG00000288699, FANCG, ATP8B5P, CCDC107, RMRP, AL133410.2, TMEM8B, HINT2, HRCT1, RNF38, AL512604.3, EBLN3P, POLR1E, TRMT10B, ENSG00000213839, ENSG00000255872, ENSG00000180071, ENSG00000204860,
ENSG00000172014, ANKRD20A5P, PIP5K1B, ENTREP1, AL355140.1, MAMDC2-AS1, TRPM3, ENSG00000289163, ABHD17B, C9orf85, C9orf57, LOC101927234, TRPM6, OSTF1, RFK, TLE4, ENSG00000237072, MTCO3P40, ENSG00000228430, RASEF, AL499602.1, RN7SKP242, FRMD3, IDNK, HNRNPK,
AL354897.1, NAA35, AL161447.2, C9orf153, ENSG00000288575, LINC02893, DAPK1, ENSG00000290883, ENSG00000287750, SHC3, SEMA4D, OR7E109P, MTCO3P29, MTATP6P29, RNU6-714P, FAM120A, FAM120AOS, ENSG00000158169, PTCH1, ENSG00000237212, ENSG00000233820, AL590705.1, ENSG00000254483, SUGT1P4-STRA6LP, TDRD7,
AL512590.3, NANS, CORO2A, MIR6854, TBC1D2, LOC102724684, ENSG00000271086, STX17, ENSG00000255145, RN7SL75P, ALDOB, ENSG00000270982, PGAP4, LINC03094, NIPSNAP3B, SLC44A1, FKTN, FKTN-AS1, ENSG00000200131, RAD23B, RNA5SP293, MUSK, GNG10, ENSG00000225513, SUSD1,
RN7SL430P, SNX30, SNX30-DT, SLC31A2, RNF183, AMBP, LOC645266, ENSG00000270917, PHF19, GSN, AL513122.2, RBM18, MRRF, PTGS1, OR1J4, OR1K1, ZBTB6, STRBP, LOC613206, ARPC5L, FXNP2, SCAI, GAPVD1, LMX1B, LMX1B-DT,
LRSAM1, RPL12, CFAP157, PTRH1, SLC25A25, LCN2, BBLN, MIR3154, SLC27A4, URM1, CERCAM, GLE1, AL356481.3, SET, ENSG00000234705, ZDHHC12, ENSG00000223478, ZER1, SPOUT1, CRAT, PTPA, AL161785.2, IER5L, PRRX2-AS1, PTGES,
UBE2V1P4, AL136141.1, ENSG00000289933, ENSG00000236658, AIF1L, ENSG00000226987, ENSG00000291303, SNORD62A, UCK1, MED27, SETX, GFI1B, SURF4, CACFD1, DBH-AS1, LOC100130548, LINC02247, FCN2, AL390778.1, SOCS5P2, GPSM1, AGPAT2, SNHG7, SNORA17A, SNORA17B,
ENSG00000281808, ENSG00000272679, EDF1, CLIC3, NPDC1, ENTPD2, ENSG00000236394, TMEM210, ENSG00000261793, CYSRT1, TOR4A, ARRDC1, ENSG00000283411, CACNA1B-AS2, ENSG00000228572, KRT18P53, AL683807.2, TBL1X, RAB9A, TRAPPC2, OFD1, BMX, ENSG00000237539, ENSG00000279413, LOC124905268,
CA5B, AP1S2, ENSG00000289237, RN7SL658P, NHS, CDKL5, ADGRG2, EIF1AX, RPS6KA3, METTL15P3, ACOT9, CXorf58, APOO, ENSG00000232446, LOC124900494, NR0B1, TAB3, ENSG00000271088, AL592156.2, ENSG00000174678, H2AL1MP, MED14, ENSG00000234636, MKRN4P, DDX3X,
RN7SL15P, Z93403.1, NDP, LINC01204, ZNF674-AS1, ZNF674, ENSG00000288759, UBA1, SLC38A5, PORCN, PORCN-DT, RBM3, PQBP1, TIMM17B, RNU6-722P, TFE3, PRAF2, MAGIX, LOC101060199, NUDT10, AL158055.1, AC233976.1, NUDT11, CENPVL3, GSPT2,
KANTR, AL591212.1, ENSG00000231340, MIR6895, IQSEC2, MPV17L2P1, TSR2, ALAS2, PAGE2B, PAGE3, RRAGB, FAAH2, ENSG00000234570, ENSG00000233661, ARHGEF9, MIR1468, ENSG00000226502, ENSG00000228158, AR, YIPF6, ENSG00000289038, RPL31P63, AL158069.1, EDA, GDPD2,
ENSG00000213747, RNU1-56P, LOC100129291, NHSL2, RTL5, LOC124905290, RPL7P53, XIST, ENSG00000278039, JPX, ENSG00000274430, ENSG00000276784, MIR374A, MIR545, ENSG00000231206, ENSG00000230673, ZDHHC15, ENSG00000215105, ATRX, TAF9B, CYSLTR1, RNU6-493P, ENSG00000276892, MIR361, ENSG00000230478,
FAM133A, NAP1L3, RN7SL379P, XRCC6P5, ENSG00000252296, SYTL4, CSGALNACT2P1, DRP2, BTK, RPL36A, RPL36A-HNRNPH2, BEX5, MTND6P32, MTCYBP32, Z95624.1, Z69733.1, PLP1, FAM199X, PWWP3B, FRMPD3, ENSG00000289923, TSC22D3, NCBP2L, VSIG1, PSMD10,
ATG4A, ENSG00000237863, ACSL4, ENSG00000289365, MIR3978, CHRDL1, AMOT, ENSG00000288595, PLS3, ASS1P5, DANT2, ENSG00000231371, LOC124900501, LONRF3, PGRMC1, UBE2A, SEPTIN6, SOWAHD, UPF3B, NKAP, ENSG00000282933, ENSG00000237757, PFDN4P3, CUL4B, XIAP,
STAG2, ENSG00000232412, RUVBL2P1, SMARCA1, OCRL, AIFM1, AL139234.1, GPR119, RBMX2, OR11Q1P, OR11N1P, ENSG00000228450, OR13K1P, OR2AF1P, RAP2C, USP26, ENSG00000225949, GPC3-AS1, RPL36AP54, CT55P2, SMIM10L2A, INTS6L, INTS6L-AS1, ENSG00000274601, SAGE1,
CT45A10, SLC9A6, FHL1, MAP7D3, ARHGEF6, GPR101, FGF13, FGF13-AS1, MIR505, ENSG00000224630, RRM2P4, AL109653.3, MIR888, MIR890, ENSG00000227505, RN7SKP267, AC244197.2, ENSG00000241489, XRCC6P2, MAMLD1, GABRE, ENSG00000290892, GABRQ, LOC124905237, PNMA5,
ENSG00000234200, ENSG00000229979, PNMA6F, TREX2, HAUS7, ATP2B3, RN7SL687P, L1CAM, ENSG00000284987, HCFC1-AS1, AC245140.1, RPL10, AC245140.2, GDI1, MIR6858, SNORA56, VAMP7
